EVL
Danio rerio, Alliance of Genome Resources curated wild-type expression

Outermost monolayer of cells surrounding the embryo that become very flattened in the blastula and give rise to the periderm. Sometimes used synonymously with periderm.

Identifier: ZFA:0000086
Synonyms: enveloping layer
Parent terms: is a anatomical entity; is a embryonic structure; part of blastoderm
Aspect: zebrafish anatomy

Genes expressed here (208):
- abca12: (Gastrula:Shield, RNA in situ); (Gastrula:Shield, RNA in situ) PMID:21816950; 9 more
- abcb5: (Gastrula:Shield, RNA in situ); (Gastrula:50%-epiboly, RNA in situ); 4 more
- abcc6b.1: (Gastrula:Shield, RNA in situ) PMID:20596085
- actc1b: (Gastrula:Shield, RNA in situ); (Blastula:30%-epiboly, RNA in situ)
- adipor1b: (Gastrula:75%-epiboly, RNA in situ); (Gastrula:Bud, RNA in situ); 4 more
- adora2aa: (Gastrula:50%-epiboly, RNA in situ) PMID:19070682
- agr1: (Gastrula:50%-epiboly, RNA in situ) PMID:25630240; (Gastrula:75%-epiboly, RNA in situ) PMID:25630240; 3 more
- alas1: (Gastrula:Bud, RNA in situ); (Gastrula:Germ-ring, RNA in situ); 4 more
- alcamb: (Gastrula:Germ-ring, RNA in situ); (Gastrula:90%-epiboly, RNA in situ); 4 more
- aldh3b1: (Gastrula:Shield, RNA in situ); (Gastrula:75%-epiboly, RNA in situ); 4 more
- aldob: (Blastula:30%-epiboly, RNA in situ); (Gastrula:Shield, RNA in situ)
- alox12: (Gastrula:50%-epiboly, RNA in situ); (Gastrula:90%-epiboly, RNA in situ); 4 more
- alox5b.3: (Gastrula:50%-epiboly, RNA in situ); (Gastrula:75%-epiboly, RNA in situ); 4 more
- anxa11a: (Gastrula:Shield, RNA in situ); (Gastrula:75%-epiboly, RNA in situ); 4 more
- anxa1c: (Gastrula:Shield, RNA in situ); (Gastrula:90%-epiboly, RNA in situ); 4 more
- anxa2a: (Gastrula:50%-epiboly, RNA in situ); (Gastrula:Germ-ring, RNA in situ); 4 more
- aplnra: (Gastrula:Shield, RNA in situ) PMID:17085078; (Gastrula:75%-epiboly, RNA in situ) PMID:17085078; 3 more
- aqp3a: (Gastrula:Germ-ring, RNA in situ); (Gastrula:50%-epiboly, RNA in situ); 4 more
- arhgef7b: (Gastrula:Bud, RNA in situ); (Gastrula:90%-epiboly, RNA in situ); 4 more
- b4galt4: (Gastrula:Shield, RNA in situ); (Gastrula:Germ-ring, RNA in situ); 4 more
- baiap2l1a: (Gastrula:Bud, RNA in situ); (Gastrula:50%-epiboly, RNA in situ); 4 more
- bdnf (brain derived neurotrophic factor): (Gastrula:50%-epiboly, immunohistochemistry) PMID:11600319
- btr30: (Gastrula:Bud, RNA in situ); (Gastrula:Shield, RNA in situ); 4 more
- c1galt1lb: (Gastrula:Germ-ring, RNA in situ); (Gastrula:75%-epiboly, RNA in situ); 4 more
- capn9: (Gastrula:90%-epiboly, RNA in situ); (Gastrula:Bud, RNA in situ); 4 more
- capns1a: (Gastrula:Bud, RNA in situ); (Gastrula:Shield, RNA in situ); 4 more
- cast: (Gastrula:90%-epiboly, RNA in situ); (Gastrula:Germ-ring, RNA in situ); 4 more
- cavin2b: (Gastrula:Shield, RNA in situ); (Gastrula:Germ-ring, RNA in situ); 4 more
- cd248b: (Gastrula:Shield, RNA in situ) PMID:31451113
- cd9b: (Gastrula:Shield, RNA in situ); (Gastrula:Bud, RNA in situ); 4 more
- cdc14b: (Gastrula:50%-epiboly, RNA in situ) PMID:17719025
- cdh1: (Gastrula:90%-epiboly, immunohistochemistry) PMID:19609345; (Gastrula:Bud, RNA in situ); 9 more
- cebpb: (Gastrula:90%-epiboly, RNA in situ); (Blastula:30%-epiboly, RNA in situ); 6 more
- cers5: (Gastrula:Shield, RNA in situ); (Gastrula:Bud, RNA in situ); 5 more
- cfl1l: (Gastrula:90%-epiboly, RNA in situ); (Gastrula:Germ-ring, RNA in situ); 4 more
- cgnb: (Gastrula:75%-epiboly, RNA in situ); (Gastrula:Bud, RNA in situ); 4 more
- chrd: (Blastula:30%-epiboly, RNA in situ) PMID:16154557
- ckap4: (Gastrula:50%-epiboly, RNA in situ); (Gastrula:Bud, RNA in situ); 4 more
- cki: (Gastrula:Shield, RNA in situ); (Gastrula:50%-epiboly, RNA in situ); 5 more
- clcn7: (Gastrula:Shield, RNA in situ) PMID:30867839
- cldn7b: (Gastrula:Germ-ring, RNA in situ); (Gastrula:90%-epiboly, RNA in situ); 4 more
- cldn8.2: (Gastrula:90%-epiboly, RNA in situ); (Gastrula:50%-epiboly, RNA in situ); 4 more
- cldnb (claudin b): (Gastrula:Germ-ring, RNA in situ); (Gastrula:90%-epiboly, RNA in situ); 4 more
- cldne: (Gastrula:90%-epiboly, RNA in situ); (Blastula:30%-epiboly, RNA in situ); 7 more
- cldnf: (Gastrula:75%-epiboly, RNA in situ); (Gastrula:Bud, RNA in situ); 4 more
- clic3: (Gastrula:Shield, RNA in situ) PMID:20423468
- cpt1a2b: (Gastrula:75%-epiboly, RNA in situ); (Gastrula:Bud, RNA in situ); 4 more
- ctnnb1: (Gastrula:75%-epiboly, immunohistochemistry) PMID:18045845
- cyp2y3: (Gastrula:90%-epiboly, RNA in situ); (Gastrula:Shield, RNA in situ); 4 more
- cyt1: (Gastrula:Shield, RNA in situ) PMID:17719025; (Gastrula:Shield, RNA in situ); 3 more
- depdc7a: (Gastrula:Shield, RNA in situ) PMID:20423468
- dhrs13a.2: (Gastrula:Shield, RNA in situ); (Gastrula:50%-epiboly, RNA in situ); 4 more
- dnase1l4.1: (Gastrula:50%-epiboly, RNA in situ); (Gastrula:75%-epiboly, RNA in situ); 4 more
- dsc2l: (Gastrula:Bud, RNA in situ); (Gastrula:75%-epiboly, RNA in situ); 4 more
- dspa: (Gastrula:Shield, RNA in situ) PMID:29522173; (Gastrula:Shield, RNA in situ); 6 more
- echs1 (enoyl-CoA hydratase, short chain 1): (Gastrula:50%-epiboly, RNA in situ); (Gastrula:Bud, RNA in situ); 4 more
- elovl1a: (Gastrula:Shield, RNA in situ); (Gastrula:75%-epiboly, RNA in situ); 4 more
- elovl6l: (Gastrula:Shield, RNA in situ) PMID:20423468
- elovl7a: (Gastrula:Shield, RNA in situ); (Gastrula:90%-epiboly, RNA in situ); 4 more
- elovl7b (ELOVL fatty acid elongase 7b): (Gastrula:50%-epiboly, RNA in situ); (Gastrula:Bud, RNA in situ); 4 more
- eomesa: (Gastrula:90%-epiboly, immunohistochemistry) PMID:22142964; (Gastrula:75%-epiboly, immunohistochemistry) PMID:22142964; 1 more
- epcam: (Gastrula:Shield, RNA in situ); (Gastrula:75%-epiboly, RNA in situ); 10 more
- eppk1: (Gastrula:Bud, RNA in situ); (Gastrula:50%-epiboly, RNA in situ); 4 more
- esrp1: (Gastrula:Shield, RNA in situ) PMID:33234718
- esrp2: (Gastrula:Shield, RNA in situ) PMID:33234718
- evpla: (Gastrula:50%-epiboly, RNA in situ); (Gastrula:75%-epiboly, RNA in situ); 4 more
- f11r.1: (Gastrula:Shield, RNA in situ); (Gastrula:90%-epiboly, RNA in situ); 4 more
- fa2h: (Gastrula:Shield, RNA in situ); (Gastrula:75%-epiboly, RNA in situ); 4 more
- fam3c: (Gastrula:Germ-ring, RNA in situ); (Gastrula:90%-epiboly, RNA in situ); 4 more
- fbxo2: (Gastrula:Germ-ring, RNA in situ); (Gastrula:75%-epiboly, RNA in situ); 4 more
- fgf17 (fibroblast growth factor 17): (Blastula:Sphere, RNA in situ); (Blastula:Dome, RNA in situ); 1 more
- fgf8a: (Blastula:Sphere, RNA in situ); (Blastula:Dome, RNA in situ); 7 more
- foxi1: (Blastula:Sphere, RNA in situ); (Blastula:Dome, RNA in situ); 1 more
- fryb: (Gastrula:Bud, RNA in situ); (Gastrula:75%-epiboly, RNA in situ); 4 more
- ftr82: (Gastrula:90%-epiboly, RNA in situ); (Gastrula:Bud, RNA in situ); 4 more
- ftr83: (Gastrula:75%-epiboly, RNA in situ); (Gastrula:90%-epiboly, RNA in situ); 4 more
- fuca1.1: (Gastrula:75%-epiboly, RNA in situ); (Gastrula:Germ-ring, RNA in situ); 4 more
- fut9b.1: (Gastrula:90%-epiboly, RNA in situ); (Gastrula:75%-epiboly, RNA in situ); 4 more
- gadd45ba: (Gastrula:90%-epiboly, RNA in situ); (Gastrula:Shield, RNA in situ); 4 more
- galnt6: (Gastrula:75%-epiboly, RNA in situ); (Gastrula:Germ-ring, RNA in situ); 4 more
- gbgt1l4: (Gastrula:50%-epiboly, RNA in situ); (Gastrula:Shield, RNA in situ); 4 more
- gjb3: (Gastrula:Bud, RNA in situ); (Gastrula:Germ-ring, RNA in situ); 4 more
- gmds: (Gastrula:Shield, RNA in situ); (Gastrula:50%-epiboly, RNA in situ); 4 more
- gna15.1 (G protein subunit alpha 15, tandem duplicate 1): (Gastrula:75%-epiboly, RNA in situ); (Gastrula:50%-epiboly, RNA in situ); 4 more
- gpa33a: (Gastrula:50%-epiboly, RNA in situ); (Gastrula:75%-epiboly, RNA in situ); 4 more
- gpx4b: (Gastrula:Shield, immunohistochemistry) PMID:26315538
- grhl3: (Gastrula:Germ-ring, RNA in situ); (Gastrula:Bud, RNA in situ); 6 more
- hddc3: (Gastrula:90%-epiboly, RNA in situ); (Gastrula:Bud, RNA in situ); 4 more
- her5: (Gastrula:50%-epiboly, RNA in situ) PMID:17719025
- hnrnpaba: (Blastula:30%-epiboly, RNA in situ); (Gastrula:Shield, RNA in situ)
- hsd17b12a: (Gastrula:90%-epiboly, RNA in situ); (Gastrula:Germ-ring, RNA in situ); 4 more
- ildr1a: (Gastrula:50%-epiboly, RNA in situ); (Gastrula:Bud, RNA in situ); 4 more
- im:7150988: (Gastrula:Bud, RNA in situ); (Gastrula:Germ-ring, RNA in situ); 4 more
- im:7155584: (Gastrula:75%-epiboly, RNA in situ); (Gastrula:90%-epiboly, RNA in situ); 4 more
- irf6: (Gastrula:Shield, RNA in situ) PMID:19013452; (Gastrula:Shield, RNA in situ) PMID:33234718
- jupa: (Gastrula:Shield, RNA in situ); (Gastrula:75%-epiboly, RNA in situ); 4 more
- kalrnb: (Gastrula:Shield, RNA in situ) PMID:20423468
- klf17: (Gastrula:75%-epiboly, RNA in situ) PMID:24211655; (Gastrula:75%-epiboly, RNA in situ); 7 more
- klf2a: (Blastula:30%-epiboly, RNA in situ) PMID:24211655; (Blastula:30%-epiboly, RNA in situ) PMID:23950494
- klf2b: (Blastula:30%-epiboly, RNA in situ) PMID:24211655; (Gastrula:Shield, RNA in situ) PMID:24211655
- klf4: (Gastrula:75%-epiboly, immunohistochemistry) PMID:30933982; (Gastrula:Shield, immunohistochemistry) PMID:30933982; 1 more
- krt17: (Gastrula:Shield, RNA in situ) PMID:24211655; (Blastula:30%-epiboly, RNA in situ) PMID:24211655; 1 more
- krt18a.1: (Gastrula:50%-epiboly, RNA in situ); (Gastrula:90%-epiboly, RNA in situ); 9 more
- krt4: (Gastrula:75%-epiboly, RNA in situ); (Blastula:30%-epiboly, RNA in situ) PMID:17719025; 11 more
- krt5: (Gastrula:Bud, RNA in situ); (Gastrula:90%-epiboly, RNA in situ); 7 more
- krt8: (Gastrula:Shield, RNA in situ) PMID:19013452; (Gastrula:Shield, RNA in situ); 7 more
- krt91: (Gastrula:50%-epiboly, RNA in situ); (Gastrula:Shield, RNA in situ); 4 more
- krt97: (Gastrula:Shield, RNA in situ); (Gastrula:75%-epiboly, RNA in situ); 4 more
- krt99: (Gastrula:Germ-ring, RNA in situ); (Gastrula:90%-epiboly, RNA in situ); 4 more
- lama5: (Gastrula:50%-epiboly, RNA in situ); (Gastrula:90%-epiboly, RNA in situ); 4 more
- lcp1: (Gastrula:Germ-ring, RNA in situ); (Gastrula:50%-epiboly, RNA in situ); 4 more
- lims1: (Gastrula:Germ-ring, RNA in situ); (Gastrula:75%-epiboly, RNA in situ); 4 more
- llgl2: (Gastrula:50%-epiboly, RNA in situ); (Gastrula:75%-epiboly, RNA in situ); 5 more
- lpcat4: (Gastrula:90%-epiboly, RNA in situ); (Gastrula:Germ-ring, RNA in situ); 4 more
- lsr: (Gastrula:Shield, RNA in situ); (Gastrula:90%-epiboly, RNA in situ); 4 more
- lye: (Gastrula:50%-epiboly, RNA in situ) PMID:22415300
- mapk1: (Blastula:30%-epiboly, immunohistochemistry) PMID:18514184; (Gastrula:50%-epiboly, RNA in situ) PMID:18514184
- mapk3: (Gastrula:50%-epiboly, RNA in situ) PMID:18514184; (Blastula:30%-epiboly, immunohistochemistry) PMID:18514184
- mbpa: (Gastrula:Shield, RNA in situ); (Gastrula:Bud, RNA in situ); 4 more
- mgll: (Gastrula:Shield, RNA in situ); (Gastrula:50%-epiboly, RNA in situ); 4 more
- myo1eb: (Gastrula:75%-epiboly, RNA in situ); (Gastrula:90%-epiboly, RNA in situ); 4 more
- myo5b: (Gastrula:75%-epiboly, RNA in situ); (Gastrula:90%-epiboly, RNA in situ); 4 more
- nadka: (Gastrula:75%-epiboly, RNA in situ); (Gastrula:50%-epiboly, RNA in situ); 4 more
- nfkbiab (nuclear factor of kappa light polypeptide gene enhancer in B-cells inhibitor, alpha b): (Gastrula:75%-epiboly, RNA in situ); (Gastrula:Bud, RNA in situ); 4 more
- nherf1a: (Gastrula:75%-epiboly, RNA in situ); (Gastrula:Bud, RNA in situ); 4 more
- noxo1a: (Gastrula:Bud, RNA in situ); (Gastrula:Germ-ring, RNA in situ); 4 more
- oclna: (Gastrula:50%-epiboly, RNA in situ); (Gastrula:75%-epiboly, RNA in situ); 4 more
- oclnb (occludin b): (Gastrula:Bud, RNA in situ); (Gastrula:Shield, RNA in situ); 4 more
- osbpl7: (Gastrula:50%-epiboly, RNA in situ); (Gastrula:90%-epiboly, RNA in situ); 4 more
- ovol1a: (Gastrula:90%-epiboly, RNA in situ); (Gastrula:Shield, RNA in situ); 5 more
- pals1a: (Gastrula:75%-epiboly, immunohistochemistry) PMID:18058913
- papss2b (3'-phosphoadenosine 5'-phosphosulfate synthase 2b): (Gastrula:Germ-ring, RNA in situ); (Gastrula:50%-epiboly, RNA in situ); 4 more
- pard3ba (par-3 family cell polarity regulator beta a): (Gastrula:Germ-ring, RNA in situ); (Gastrula:50%-epiboly, RNA in situ); 4 more
- pard6gb: (Gastrula:Germ-ring, RNA in situ); (Gastrula:Shield, RNA in situ); 4 more
- pdxdc1: (Gastrula:Bud, RNA in situ); (Gastrula:50%-epiboly, RNA in situ); 4 more
- perp: (Gastrula:90%-epiboly, RNA in situ) PMID:15529176; (Gastrula:75%-epiboly, RNA in situ) PMID:15529176; 1 more
- pfn1: (Gastrula:Germ-ring, RNA in situ); (Gastrula:90%-epiboly, RNA in situ); 4 more
- pitpnc1b: (Gastrula:50%-epiboly, RNA in situ); (Gastrula:Shield, RNA in situ); 4 more
- pkp1b: (Gastrula:50%-epiboly, RNA in situ); (Gastrula:Shield, RNA in situ); 4 more
- plekhf1: (Gastrula:Bud, RNA in situ); (Gastrula:Germ-ring, RNA in situ); 4 more
- plpp2b: (Gastrula:90%-epiboly, RNA in situ); (Gastrula:50%-epiboly, RNA in situ); 4 more
- popdc1: (Gastrula:75%-epiboly, RNA in situ) PMID:23019331
- ppl: (Gastrula:Germ-ring, RNA in situ); (Gastrula:75%-epiboly, RNA in situ); 4 more
- prkcaa: (Gastrula:50%-epiboly, immunohistochemistry) PMID:20692251
- prkci: (Gastrula:75%-epiboly, immunohistochemistry) PMID:18058913
- prr12a: (Gastrula:50%-epiboly, RNA in situ) PMID:38674426; (Gastrula:75%-epiboly, RNA in situ) PMID:38674426
- prss60.2: (Gastrula:Germ-ring, RNA in situ); (Gastrula:Bud, RNA in situ); 4 more
- ptbp1b: (Blastula:30%-epiboly, RNA in situ); (Gastrula:Shield, RNA in situ)
- ptpn2b: (Gastrula:75%-epiboly, RNA in situ); (Gastrula:Shield, RNA in situ); 4 more
- rab11al: (Gastrula:Shield, RNA in situ); (Gastrula:Bud, RNA in situ); 4 more
- rab25a: (Gastrula:75%-epiboly, RNA in situ) PMID:33755014; (Gastrula:50%-epiboly, RNA in situ) PMID:33755014
- rab25b (RAB25, member RAS oncogene family b): (Gastrula:50%-epiboly, RNA in situ) PMID:33755014; (Gastrula:75%-epiboly, RNA in situ) PMID:33755014
- rassf7b: (Gastrula:50%-epiboly, RNA in situ); (Gastrula:Shield, RNA in situ); 4 more
- rhov: (Gastrula:50%-epiboly, immunohistochemistry) PMID:20405038
- rhpn2: (Gastrula:50%-epiboly, RNA in situ); (Gastrula:Bud, RNA in situ); 4 more
- ripk4: (Gastrula:Bud, RNA in situ); (Gastrula:Shield, RNA in situ); 4 more
- rnf128a: (Gastrula:90%-epiboly, RNA in situ); (Gastrula:75%-epiboly, RNA in situ); 4 more
- robo3: (Gastrula:Germ-ring, RNA in situ); (Gastrula:75%-epiboly, RNA in situ); 4 more
- rock2b (rho-associated, coiled-coil containing protein kinase 2b): (Gastrula:Bud, RNA in situ); (Gastrula:Shield, RNA in situ); 6 more
- runx2b: (Gastrula:75%-epiboly, RNA in situ) PMID:22087291
- sb:cb258 (sb:cb258): (Gastrula:Shield, RNA in situ); (Gastrula:75%-epiboly, RNA in situ); 4 more
- sb:cb544: (Gastrula:Shield, RNA in situ); (Gastrula:50%-epiboly, RNA in situ); 4 more
- sb:cb878: (Gastrula:90%-epiboly, RNA in situ); (Gastrula:Germ-ring, RNA in situ); 4 more
- sec61a1b: (Gastrula:Shield, RNA in situ); (Blastula:30%-epiboly, RNA in situ)
- serinc2: (Gastrula:Shield, RNA in situ); (Gastrula:90%-epiboly, RNA in situ); 4 more
- sh3gl1a: (Gastrula:90%-epiboly, RNA in situ); (Gastrula:75%-epiboly, RNA in situ); 4 more
- shbg: (Gastrula:Shield, RNA in situ); (Gastrula:50%-epiboly, RNA in situ); 4 more
- si:ch211-153b23.5: (Gastrula:90%-epiboly, RNA in situ); (Gastrula:Shield, RNA in situ); 4 more
- si:ch211-165f21.6 (si:ch211-165f21.6): (Gastrula:Shield, RNA in situ); (Gastrula:50%-epiboly, RNA in situ); 4 more
- si:ch211-166a6.5: (Gastrula:Bud, RNA in situ); (Gastrula:Shield, RNA in situ); 4 more
- si:ch211-217k17.8: (Gastrula:50%-epiboly, RNA in situ); (Gastrula:Bud, RNA in situ); 4 more
- si:dkey-112a7.4: (Gastrula:90%-epiboly, RNA in situ); (Gastrula:Shield, RNA in situ); 4 more
- si:dkey-222f8.3: (Gastrula:Shield, RNA in situ); (Gastrula:Bud, RNA in situ); 4 more
- slc14a2: (Gastrula:Shield, RNA in situ) PMID:20423468
- slc25a55a: (Gastrula:Bud, RNA in situ); (Gastrula:Germ-ring, RNA in situ); 4 more
- slc3a2b: (Gastrula:Shield, RNA in situ); (Blastula:30%-epiboly, RNA in situ)
- snx8a: (Gastrula:Germ-ring, RNA in situ); (Gastrula:Shield, RNA in situ); 4 more
- soul2: (Gastrula:Bud, RNA in situ); (Gastrula:50%-epiboly, RNA in situ); 4 more
- spag1a: (Gastrula:Bud, RNA in situ); (Gastrula:50%-epiboly, RNA in situ); 4 more
- sptlc3: (Gastrula:90%-epiboly, RNA in situ); (Gastrula:50%-epiboly, RNA in situ); 4 more
- stap2b: (Gastrula:Shield, RNA in situ); (Gastrula:Bud, RNA in situ); 4 more
- stk10: (Gastrula:Bud, RNA in situ); (Gastrula:50%-epiboly, RNA in situ); 4 more
- sult6b1: (Gastrula:50%-epiboly, RNA in situ); (Gastrula:Bud, RNA in situ); 4 more
- tagln2: (Gastrula:Shield, RNA in situ); (Gastrula:90%-epiboly, RNA in situ); 4 more
- tbc1d9 (TBC1 domain family, member 9 (with GRAM domain)): (Gastrula:90%-epiboly, RNA in situ); (Gastrula:Germ-ring, RNA in situ); 4 more
- tbxta: (Gastrula:Germ-ring, immunohistochemistry) PMID:1295726
- tdgf1: (Gastrula:75%-epiboly, RNA in situ); (Gastrula:50%-epiboly, RNA in situ); 4 more
- tfap2a: (Gastrula:Germ-ring, RNA in situ); (Gastrula:Bud, RNA in situ); 4 more
- tgm1l4: (Gastrula:Shield, RNA in situ); (Gastrula:Bud, RNA in situ); 4 more
- tjp1a: (Gastrula:Shield, immunohistochemistry) PMID:18275946
- tjp3: (Gastrula:75%-epiboly, immunohistochemistry) PMID:31675500; (Gastrula:Bud, RNA in situ); 7 more
- tomm22: (Gastrula:Bud, RNA in situ); (Gastrula:90%-epiboly, RNA in situ); 4 more
- tuba1b: (Blastula:30%-epiboly, RNA in situ); (Gastrula:Shield, RNA in situ)
- uap1: (Gastrula:50%-epiboly, RNA in situ); (Gastrula:75%-epiboly, RNA in situ); 4 more
- ved (ventrally expressed dharma/bozozok antagonist): (Blastula:Sphere, RNA in situ); (Blastula:Dome, RNA in situ); 1 more
- vmp1: (Gastrula:Bud, RNA in situ); (Gastrula:Shield, RNA in situ); 4 more
- vsig10: (Gastrula:75%-epiboly, RNA in situ); (Gastrula:50%-epiboly, RNA in situ); 4 more
- waslb (WASP like actin nucleation promoting factor b): (Gastrula:Shield, RNA in situ); (Gastrula:90%-epiboly, RNA in situ); 4 more
- wipf3: (Gastrula:Bud, RNA in situ); (Gastrula:Shield, RNA in situ); 4 more
- wnt11f2: (Gastrula:Bud, RNA in situ); (Gastrula:90%-epiboly, RNA in situ); 4 more
- wu:fc18c07: (Blastula:30%-epiboly, RNA in situ)
- wu:fc24e06 (wu:fc24e06): (Gastrula:Shield, RNA in situ); (Blastula:30%-epiboly, RNA in situ)
- xkrx: (Gastrula:Germ-ring, RNA in situ); (Gastrula:Bud, RNA in situ); 4 more
- ywhaz: (Gastrula:Bud, RNA in situ); (Gastrula:50%-epiboly, RNA in situ); 4 more
- zgc:162964: (Gastrula:Bud, RNA in situ); (Gastrula:75%-epiboly, RNA in situ); 4 more
- zgc:174890: (Gastrula:75%-epiboly, RNA in situ); (Gastrula:90%-epiboly, RNA in situ); 4 more
- zgc:92313: (Gastrula:Bud, RNA in situ); (Gastrula:Shield, RNA in situ); 4 more
- znf185: (Gastrula:Shield, RNA in situ) PMID:20423468
